# CD44

Organism: Homo sapiens
Source: Enrichr library BioPlex 2017
Set type: proteins that physically interact with the named protein or belong to its complex
Resource: http://bioplex.hms.harvard.edu/

Genes (46):
- AMPD2 (adenosine monophosphate deaminase 2)
- AQR (aquarius intron-binding spliceosomal factor)
- ATG9A (autophagy related 9A)
- CAMKV (CaM kinase like vesicle associated)
- CDC40 (cell division cycle 40)
- CDC5L (cell division cycle 5 like)
- CLCN7 (Cl-/H+ antiporter 7)
- DHRS2 (dehydrogenase/reductase 2)
- FGF2 (fibroblast growth factor 2)
- FGFR1 (fibroblast growth factor receptor 1)
- FGFR2 (fibroblast growth factor receptor 2)
- FGFRL1 (fibroblast growth factor receptor like 1)
- GMEB1 (glucocorticoid modulatory element binding protein 1)
- GMEB2 (glucocorticoid modulatory element binding protein 2)
- GTF3C1 (general transcription factor IIIC subunit 1)
- GTF3C2 (general transcription factor IIIC subunit 2)
- GTF3C3 (general transcription factor IIIC subunit 3)
- GTF3C6 (general transcription factor IIIC subunit 6)
- HADHA (hydroxyacyl-CoA dehydrogenase trifunctional multienzyme complex subunit alpha)
- HADHB (hydroxyacyl-CoA dehydrogenase trifunctional multienzyme complex subunit beta)
- ISY1 (ISY1 spliceosome associated protein)
- LAMA3 (laminin subunit alpha 3)
- LEMD3 (LEM domain containing 3)
- LGALS1 (galectin 1)
- MBOAT7 (membrane bound acylglycerophosphatidylinositol O-acyltransferase MBOAT7)
- METTL8 (methyltransferase 8, tRNA N3-cytidine)
- MTCH2 (mitochondrial carrier 2)
- MTNAP1 (mitochondrial nucleoid associated protein 1)
- NIPSNAP2 (nipsnap homolog 2)
- OSBPL8 (oxysterol binding protein like 8)
- PARP2 (poly(ADP-ribose) polymerase 2)
- PRDM10 (PR/SET domain 10)
- PRKCI (protein kinase C iota)
- RBM22 (RNA binding motif protein 22)
- SLC39A9 (solute carrier family 39 member 9)
- SNX18 (sorting nexin 18)
- SNX33 (sorting nexin 33)
- SQSTM1 (sequestosome 1)
- TCAF2 (TRPM8 channel associated factor 2)
- TEFM (transcription elongation factor, mitochondrial)
- TMEM160 (transmembrane protein 160)
- TNPO2 (transportin 2)
- VANGL1 (VANGL planar cell polarity protein 1)
- VANGL2 (VANGL planar cell polarity protein 2)
- VCAN (versican)
- XAB2 (XPA binding protein 2)
